# muscle myosin complex

Organism: Homo sapiens
Source: Gene Ontology annotations
Aspect: cellular component
Evidence codes: IDA direct assay; IEA electronic annotation; NAS non-traceable author statement; TAS traceable author statement

A filament of myosin found in a muscle cell of any type.

Genes annotated directly (16):
- MYH6 (myosin heavy chain 6): part of, TAS PMID:1776652
- MYL5 (myosin light chain 5): part of, TAS PMID:1284596
- MYL2 (myosin light chain 2): part of, NAS PMID:16563742
- MYL3 (myosin light chain 3): part of, TAS PMID:2789520
- MYH8 (myosin heavy chain 8): part of, NAS PMID:2715179
- MYH1 (myosin heavy chain 1): part of, NAS PMID:16563742; IDA PMID:18310078; IEA
- MYL6B (myosin light chain 6B): part of, TAS PMID:2458299
- MYH11 (myosin heavy chain 11): part of, TAS PMID:7684189; IEA
- MYL9 (myosin light chain 9): part of, TAS PMID:2526655
- MYH2 (myosin heavy chain 2): part of, TAS PMID:10388558; NAS PMID:3904738
- MYL11 (myosin light chain 11): part of, TAS PMID:6179945
- MYH7 (myosin heavy chain 7): part of, TAS PMID:2249844; TAS PMID:3021460
- MYH4 (myosin heavy chain 4): part of, NAS PMID:3904738
- MYH13 (myosin heavy chain 13): part of, TAS PMID:10388558
- MYL1 (myosin light chain 1): part of, NAS PMID:16563742; NAS PMID:3904738
- MYH3 (myosin heavy chain 3): part of, NAS (part of somatic muscle myotube; part of embryo; existence overlaps embryo development) PMID:16642020

Identifier: GO:0005859
Parent terms: is a myosin II complex; part of contractile muscle fiber
